cardiac muscle thin filament assembly
Canis lupus familiaris, Gene Ontology annotations

The aggregation, arrangement and bonding together of proteins to form the actin-based thin filaments of myofibrils in cardiac muscle.

Identifier: GO:0071691
Parent terms: is a actin filament organization; part of cardiac myofibril assembly
Aspect: biological process
Evidence codes: IBA biological aspect of ancestor; IEA electronic annotation

Genes annotated directly (3):
- NEB (nebulin): involved in, IBA; IEA
- NEBL (nebulette): involved in, IEA
- NRAP (nebulin related anchoring protein): involved in, IBA; IEA
